Organism: Homo sapiens
Source: LncTarD

Positively regulated targets (1):
- MS4A1 (membrane spanning 4-domains A1): Pulmonary disease, cell proliferation(+); PMID 31050548

Regulator (lncRNA or gene): COPDA1 (chronic obstructive pulmonary disease associated lncRNA 1)
